net
Homo sapiens, Harmonizome dataset GeneRIF Biological Term Annotations

Set type: biological term
Association: gene-biological term associations from literature-supported statements describing functions of genes
Measurement: association by literature curation

Genes (94):
ABCB1 ABCG2 ABL1 ADCY3 ADIPOQ ALB ANGPT1 ANXA5 APOA2 APOBEC3A APOBEC3B APP BACE2 BAX BCL2L11 CADM1 CD247 CD3D CD3E CD3G CFTR CHGA CNTFR CRYGD CYLD
CYP2C19 DCK DECR1 DSPP ELK3 EZR FAS FOS GJB2 HAMP HIF1A HMOX1 HTR1A IGF1 ITGB2 KCNE1 KCNN4 KCNQ1 KISS1R LEP LGALS3BP LILRA2 LILRB3 MAOA MAPK14
MAPK8 MIR21 MME MMP2 MMP9 MSN MUC2 NET1 NOXA1 NPPC OPRM1 PAX8 PLAT PLIN2 PLIN5 PPARG RAB27A RASSF1 RDX RHAG S100A4 SERPINE1 SIRT1 SLC22A2 SLC25A23
SLC25A24 SLC25A25 SLC26A4 SLC4A7 SLC6A2 SLC6A3 SLC6A4 SOD1 STMN2 TACR1 TERT TNF TNFRSF1A TNFRSF1B TNFSF11 TP53 TRPA1 USP7 VEGFA
